# sulfur amino acid biosynthetic process

Organism: Saccharomyces cerevisiae S288C
Source: Gene Ontology annotations
Aspect: biological process
Evidence codes: IMP mutant phenotype; NAS non-traceable author statement; RCA reviewed computational analysis

The chemical reactions and pathways resulting in the formation of amino acids containing sulfur.

Genes annotated directly (2):
- MET10 (sulfite reductase subunit alpha): involved in, NAS PMID:6751400
- MET5 (sulfite reductase (NADPH) subunit beta): involved in, IMP PMID:1479340; NAS PMID:6751400

Genes annotated directly: involved in, RCA (16):
- CYS3 (cystathionine gamma-lyase CYS3)
- CYS4 (cystathionine beta-synthase CYS4)
- HOM2 (aspartate-semialdehyde dehydrogenase)
- HOM3 (aspartate kinase)
- HOM6 (homoserine dehydrogenase)
- MET14 (adenylyl-sulfate kinase)
- MET16 (phosphoadenylyl-sulfate reductase (thioredoxin))
- MET17 (bifunctional cysteine synthase/O-acetylhomoserine aminocarboxypropyltransferase MET17)
- MET2 (homoserine O-acetyltransferase)
- MET3 (sulfate adenylyltransferase)
- MET6 (5-methyltetrahydropteroyltriglutamate-homocysteine S-methyltransferase)
- MET7 (tetrahydrofolate synthase)
- SAM1 (methionine adenosyltransferase SAM1)
- SAM2 (methionine adenosyltransferase SAM2)
- STR2 (cystathionine gamma-synthase)
- STR3 (cystathionine beta-lyase STR3)

Complexes and other annotated entities (1):
- Sulfite reductase complex (NADPH): involved in, NAS PMID:6751400; RCA

Further genes annotated to more specific terms (17):
ADI1, ARO8, ARO9, BAT1, BAT2, HSU1, MCY1, MDE1, MET12, MET13, MET22, MEU1, MRI1, SPE2, SPE3, SPE4, UTR4

Identifier: GO:0000097
Synonyms: sulfur amino acid anabolism; sulfur amino acid biosynthesis; sulfur amino acid formation; sulfur amino acid synthesis; sulphur amino acid biosynthesis; sulphur amino acid biosynthetic process
Parent terms: is a sulfur amino acid metabolic process; is a sulfur compound biosynthetic process; is a carboxylic acid biosynthetic process
Child terms with annotated genes: L-cysteine biosynthetic process (5); L-methionine biosynthetic process (26); L-homocysteine biosynthetic process (3)
